Set: protein localization to cell surface (GO:0034394)
Species: Drosophila melanogaster
Database: FlyEnrichr library GO Biological Process GeneRIF Predicted zscore
Set type: genes predicted for the term from their co-expression with genes already linked to it

Genes (93):
- Dlish (Dachs ligand with SH3s)
- hh (hedgehog)
- mav (maverick)
- crb (crumbs)
- hbs (hibris)
- ds (dachsous)
- heph (hephaestus)
- noc (no ocelli)
- numb (numb)
- wnd (wallenda)
- TBPH (TAR DNA-binding protein-43 homolog)
- CBP (sarcoplasmic calcium-binding protein)
- Inx3 (Innexin 3)
- ft (fat)
- Fas3 (Fasciclin 3)
- EcR (Ecdysone receptor)
- fj (four-jointed)
- Wnt5 (Wnt oncogene analog 5)
- sinu (sinuous)
- sdk (sidekick)
- fz (frizzled)
- grh (grainy head)
- uif (uninflatable)
- sli (slit)
- drl (derailed)
- DCP2 (Decapping protein 2)
- Sema2b (Semaphorin 2b)
- rols (rolling pebbles)
- Inx2 (Innexin 2)
- knk (knickkopf)
- ed (echinoid)
- pyd (polychaetoid)
- B-H1 (BarH1)
- sano (serrano)
- Gli (Gliotactin)
- sas (stranded at second)
- ec (echinus)
- Ser (Serrate)
- ptc (patched)
- Dll (Distal-less)
- kug (kugelei)
- Egfr (Epidermal growth factor receptor)
- robo2 (roundabout 2)
- Cirl (Calcium-independent receptor for alpha-latrotoxin)
- psq (pipsqueak)
- Nrg (Neuroglian)
- dlp (dally-like)
- kkv (krotzkopf verkehrt)
- fra (frazzled)
- ihog (interference hedgehog)
- grn (grain)
- salm (spalt major)
- bou (boudin)
- vn (vein)
- N (Notch)
- Eph (Eph receptor tyrosine kinase)
- tkv (thickveins)
- Doc2 (Dorsocross2)
- esn (espinas)
- ci (cubitus interruptus)
- eyg (eyegone)
- wg (wingless)
- 18w (18 wheeler)
- hid (head involution defective)
- dally (division abnormally delayed)
- CtBP (C-terminal Binding Protein)
- hth (homothorax)
- PlexB (Plexin B)
- AGO1 (Argonaute-1)
- Lac (Lachesin)
- emc (extra macrochaetae)
- Nrx-IV (Neurexin IV)
- Ephrin (ephrin)
- trn (tartan)
- pod1 (pod1 coronin)
- exd (extradenticle)
- en (engrailed)
- sn (singed)
- Cad99C (Cadherin 99C)
- ogre (optic ganglion reduced)
- mirr (mirror)
- jing (jing)
- Delta (delta)
- fz2 (frizzled 2)
- Toll-7 (Toll-7)
- vari (varicose)
- bowl (brother of odd with entrails limited)
- nkd (naked cuticle)
- Tollo (tollo)
- Psi (P-element somatic inhibitor)
- mth (methuselah)
- shg (shotgun)
- alpha-Cat (alpha Catenin)
